adult fruitless aSP-d neuron
Drosophila melanogaster, Alliance of Genome Resources curated wild-type expression

Adult fruitless neuron that develops from neuroblast DALcm1 (CREa2) (Ito et al., 2013; Yu et al., 2013). There are approximately 50 of these cells per hemisphere (Cachero et al., 2010).

Identifier: FBbt:00110455
Synonyms: aSP-d neuron; fru-aSP-d
Parent terms: is a fruitless expressing neuron; is a adult CREa2 lineage neuron
Child terms with annotated genes: dopaminergic PAM neuron 1 (5)

Genes expressed here (1):
- fru (fruitless): (adult stage, in situ reporter) PMID:20832311

Further genes annotated to more specific terms (4):
ple, DAT, Oamb, Ddc
